Organism: Mus musculus
Source: Enrichr library MGI Mammalian Phenotype Level 4 2024
Set type: genes associated with a phenotype
Resource: http://www.informatics.jax.org/

Genes (125):
- Aifm1 (apoptosis-inducing factor, mitochondrion-associated 1)
- Aspm (abnormal spindle microtubule assembly)
- Atm (ataxia telangiectasia mutated)
- Atoh7 (atonal bHLH transcription factor 7)
- Birc5 (baculoviral IAP repeat-containing 5)
- Birc6 (baculoviral IAP repeat-containing 6)
- Bmi1 (Bmi1 proto-oncogene, polycomb ring finger)
- Brca1 (breast cancer 1, early onset)
- Brd2 (bromodomain containing 2)
- Bub1 (BUB1, mitotic checkpoint serine/threonine kinase)
- Cbx7 (chromobox 7)
- Ccnc (cyclin C)
- Ccnf (cyclin F)
- Ccp110 (centriolar coiled coil protein 110)
- Cd79a (CD79A antigen (immunoglobulin-associated alpha))
- Cdk2 (cyclin dependent kinase 2)
- Cdk4 (cyclin dependent kinase 4)
- Cdkn1a (cyclin dependent kinase inhibitor 1A)
- Cdkn2a (cyclin dependent kinase inhibitor 2A)
- Cep135 (centrosomal protein 135)
- Cep55 (centrosomal protein 55)
- Chd1 (chromodomain helicase DNA binding protein 1)
- Chd2 (chromodomain helicase DNA binding protein 2)
- Chek2 (checkpoint kinase 2)
- Cirbp (cold inducible RNA binding protein)
- Crybb2 (crystallin, beta B2)
- Cul3 (cullin 3)
- Cux2 (cut-like homeobox 2)
- Ddx11 (DEAD/H box helicase 11)
- Diaph3 (diaphanous related formin 3)
- Dph1 (diphthamide biosynthesis 1)
- E2f1 (E2F transcription factor 1)
- E2f3 (E2F transcription factor 3)
- Eef1e1 (eukaryotic translation elongation factor 1 epsilon 1)
- En1 (engrailed 1)
- Faap20 (Fanconi anemia core complex associated protein 20)
- Fign (fidgetin)
- Foxk1 (forkhead box K1)
- Foxm1 (forkhead box M1)
- Fscn1 (fascin actin-bundling protein 1)
- Fxn (frataxin)
- Gdpd2 (glycerophosphodiester phosphodiesterase domain containing 2)
- Gigyf2 (GRB10 interacting GYF protein 2)
- Glrx3 (glutaredoxin 3)
- Gnl3 (guanine nucleotide binding protein nucleolar 3)
- Gpx1 (glutathione peroxidase 1)
- H3-3A
- Hdac1 (histone deacetylase 1)
- Hipk2 (homeodomain interacting protein kinase 2)
- HLA-DOA
- Hnrnpa3 (heterogeneous nuclear ribonucleoprotein A3)
- Hspb1 (heat shock protein family B (small) member 1)
- Igf2bp1 (insulin-like growth factor 2 mRNA binding protein 1)
- Ing1 (inhibitor of growth family, member 1)
- Itgb1 (integrin beta 1 (fibronectin receptor beta))
- Jdp2 (Jun dimerization protein 2)
- Jund (jun D proto-oncogene, AP-1 transcription factor subunit)
- Kat14 (lysine acetyltransferase 14)
- Kdm5a (lysine demethylase 5A)
- Kpna7 (karyopherin subunit alpha 7)
- Lep (leptin)
- Lmna (lamin A)
- Lzts1 (leucine zipper, putative tumor suppressor 1)
- Mad2l2 (MAD2 mitotic arrest deficient-like 2)
- Mafb (MAF bZIP transcription factor B)
- Mcm2 (minichromosome maintenance complex component 2)
- Mcm3 (minichromosome maintenance complex component 3)
- Mcm4 (minichromosome maintenance complex component 4)
- Mcm9 (minichromosome maintenance 9 homologous recombination repair factor)
- Mcph1 (microcephaly, primary autosomal recessive 1)
- Mdm2 (MDM2 proto-oncogene)
- Mdm4 (MDM4 regulator of p53)
- Med1 (mediator complex subunit 1)
- Atr (ataxia telangiectasia and Rad3 related)
- Nbn (nibrin)
- Nono (non-POU-domain-containing, octamer binding protein)
- Npm1 (nucleophosmin 1)
- Nupr1 (nuclear protein transcription regulator 1)
- Patz1 (POZ (BTB) and AT hook containing zinc finger 1)
- Phactr4 (phosphatase and actin regulator 4)
- Plk1 (polo like kinase 1)
- Plk2 (polo like kinase 2)
- Plk3 (polo like kinase 3)
- Plrg1 (pleiotropic regulator 1)
- Polb (polymerase (DNA directed), beta)
- Pole3 (polymerase (DNA directed), epsilon 3 (p17 subunit))
- Pole4 (polymerase (DNA-directed), epsilon 4 (p12 subunit))
- Ppp1r35 (protein phosphatase 1, regulatory subunit 35)
- Prap1 (proline-rich acidic protein 1)
- Prdx1 (peroxiredoxin 1)
- Prmt2 (protein arginine N-methyltransferase 2)
- Prmt6 (protein arginine N-methyltransferase 6)
- Ptpn6 (protein tyrosine phosphatase, non-receptor type 6)
- Ranbp1 (RAN binding protein 1)
- Rb1 (RB transcriptional corepressor 1)
- Rbbp8 (retinoblastoma binding protein 8, endonuclease)
- Rbm14 (RNA binding motif protein 14)
- Rbm3 (RNA binding motif (RNP1, RRM) protein 3)
- Rbx1 (ring-box 1)
- Rel (Rel proto-oncogene, NFKB subunit)
- Rnf7 (ring finger protein 7)
- Rorc (RAR-related orphan receptor gamma)
- Rpl24 (ribosomal protein L24)
- Rpl29 (ribosomal protein L29)
- Rps6 (ribosomal protein S6)
- Sirt2 (sirtuin 2)
- Spi1 (Spi-1 proto-oncogene)
- Stat1 (signal transducer and activator of transcription 1)
- Stk11 (serine/threonine kinase 11)
- Tgif1 (TGFB-induced factor homeobox 1)
- Tmem216 (transmembrane protein 216)
- Tmod3 (tropomodulin 3)
- Tmpo (thymopoietin)
- Tnfrsf18 (tumor necrosis factor receptor superfamily, member 18)
- Trim28 (tripartite motif-containing 28)
- Trp53 (transformation related protein 53)
- Trp73 (transformation related protein 73)
- Uba3 (ubiquitin-like modifier activating enzyme 3)
- Ubc (ubiquitin C)
- Uhmk1 (U2AF homology motif (UHM) kinase 1)
- Wdfy3 (WD repeat and FYVE domain containing 3)
- Wdr62 (WD repeat domain 62)
- Wnt6 (WNT family member 6)
- Ywhae (tyrosine 3-monooxygenase/tryptophan 5-monooxygenase activation protein, epsilon polypeptide)
- Zfp830 (zinc finger protein 830)

Gene list: Abnormal Cell Cycle MP:0003077
